# post-translational protein targeting to membrane, translocation

Organism: Sus scrofa
Source: Gene Ontology annotations
Aspect: biological process
Evidence codes: IBA biological aspect of ancestor; IEA electronic annotation; ISS sequence or structural similarity

The process in which a protein translocates through the ER membrane posttranslationally.

Genes annotated directly (6):
- HSPA5 (heat shock protein family A (Hsp70) member 5): involved in, IEA; ISS
- SEC61A1 (SEC61 translocon subunit alpha 1): involved in, IBA; IEA
- SEC61B (SEC61 translocon subunit beta): involved in, IBA
- SEC61G (SEC61 translocon subunit gamma): involved in, IBA
- SEC62 (SEC62 homolog, preprotein translocation factor): involved in, IBA; IEA
- SEC63 (SEC63 homolog, protein translocation regulator): involved in, IEA

Identifier: GO:0031204
Synonyms: posttranslational protein membrane targeting, translocation; posttranslational protein targeting to membrane, translocation; protein translocation during posttranslational protein targeting to membrane
Parent terms: is a intracellular protein transmembrane transport; part of post-translational protein targeting to endoplasmic reticulum membrane
